GO term: phosphatidic acid biosynthetic process
Species: Xenopus tropicalis
Database: Gene Ontology annotations
Description: The chemical reactions and pathways resulting in the formation of phosphatidic acid, any derivative of glycerol phosphate in which both the remaining hydroxyl groups of the glycerol moiety are esterified with fatty acids.
Identifier: GO:0006654
Synonyms: phosphatidate biosynthesis; phosphatidic acid anabolism; phosphatidic acid biosynthesis; phosphatidic acid formation; phosphatidic acid synthesis
Parent terms: is a phosphatidic acid metabolic process; is a glycerophospholipid biosynthetic process
Aspect: biological process
Evidence codes: IBA biological aspect of ancestor; IEA electronic annotation

Genes annotated directly (3):
- lipi (lipase, member I): acts upstream of or within, IEA
- pld1 (phospholipase D1): acts upstream of or within, IEA
- pld2 (phospholipase D2): acts upstream of or within, IEA

Genes annotated directly: involved in, IBA (12):
agpat1 dgkk abhd8 agpat2 dgka dgkh dgkd dgkb abhd5 dgkz dgki abhd4
